Organism: Homo sapiens
Source: MSigDB 2026.2.Hs, GO biological process

Members (66):
- ABCA3 (ATP binding cassette subfamily A member 3)
- ADCY1 (adenylate cyclase 1)
- ADCY2 (adenylate cyclase 2)
- ADCY3 (adenylate cyclase 3)
- ADCY4 (adenylate cyclase 4)
- ADCY5 (adenylate cyclase 5)
- ADCY6 (adenylate cyclase 6)
- ADCY7 (adenylate cyclase 7)
- ADCY8 (adenylate cyclase 8)
- ADCY9 (adenylate cyclase 9)
- ADGRF5 (adhesion G protein-coupled receptor F5)
- AQP1 (aquaporin 1 (Colton blood group))
- AQP2 (aquaporin 2)
- AQP3 (aquaporin 3 (Gill blood group))
- AQP4 (aquaporin 4)
- AQP6 (aquaporin 6)
- AVP (arginine vasopressin)
- AVPR2 (arginine vasopressin receptor 2)
- BMP6 (bone morphogenetic protein 6)
- BPIFA1 (BPI fold containing family A member 1)
- CFTR (CF transmembrane conductance regulator)
- CTSH (cathepsin H)
- CYBRD1 (cytochrome b reductase 1)
- CYP11B2 (cytochrome P450 family 11 subfamily B member 2)
- CYP4A11 (cytochrome P450 family 4 subfamily A member 11)
- CYP4F12 (cytochrome P450 family 4 subfamily F member 12)
- CYP4F2 (cytochrome P450 family 4 subfamily F member 2)
- GNAS (GNAS complex locus)
- HAMP (hepcidin antimicrobial peptide)
- HAS2 (hyaluronan synthase 2)
- HEPH (hephaestin)
- HFE (homeostatic iron regulator)
- HJV (hemojuvelin BMP co-receptor)
- HMOX1 (heme oxygenase 1)
- HYAL2 (hyaluronidase 2)
- INPP5K (inositol polyphosphate-5-phosphatase K)
- MBL2 (mannose binding lectin 2)
- MYO5B (myosin VB)
- NAPSA (napsin A aspartic peptidase)
- NEO1 (neogenin 1)
- OAS1 (2'-5'-oligoadenylate synthetase 1)
- PICALM (phosphatidylinositol binding clathrin assembly protein)
- PRKACA (protein kinase cAMP-activated catalytic subunit alpha)
- PRKACB (protein kinase cAMP-activated catalytic subunit beta)
- PRKACG (protein kinase cAMP-activated catalytic subunit gamma)
- PRKAR1A (protein kinase cAMP-dependent type I regulatory subunit alpha)
- PRKAR1B (protein kinase cAMP-dependent type I regulatory subunit beta)
- PRKAR2A (protein kinase cAMP-dependent type II regulatory subunit alpha)
- PRKAR2B (protein kinase cAMP-dependent type II regulatory subunit beta)
- RCN3 (reticulocalbin 3)
- SCNN1A (sodium channel epithelial 1 subunit alpha)
- SCNN1B (sodium channel epithelial 1 subunit beta)
- SCNN1G (sodium channel epithelial 1 subunit gamma)
- SFTPD (surfactant protein D)
- SLC11A1 (solute carrier family 11 member 1)
- SLC11A2 (solute carrier family 11 member 2)
- SLC40A1 (solute carrier family 40 member 1)
- TF (transferrin)
- TFR2 (transferrin receptor 2)
- TFRC (transferrin receptor)
- TMEM63A (transmembrane protein 63A)
- TMEM63B (transmembrane protein 63B)
- TMPRSS6 (transmembrane serine protease 6)
- TRPV4 (transient receptor potential cation channel subfamily V member 4)
- VEGFA (vascular endothelial growth factor A)
- WFS1 (wolframin ER transmembrane glycoprotein)

Gene set: GOBP_MULTICELLULAR_ORGANISMAL_LEVEL_CHEMICAL_HOMEOSTASIS
multicellular organismal-level chemical homeostasis
Exact source: GO:0140962
